Organism: Sus scrofa
Source: Gene Ontology annotations
Aspect: cellular component
Evidence codes: IEA electronic annotation

Genes annotated directly (1):
- SLC11A1 (solute carrier family 11 member 1): located in, IEA

GO term: tertiary granule membrane
The lipid bilayer surrounding a tertiary granule.
Identifier: GO:0070821
Parent terms: is a secretory granule membrane; part of tertiary granule
